Organism: Bos taurus
Source: Gene Ontology annotations
Aspect: molecular function
Evidence codes: IBA biological aspect of ancestor; IDA direct assay; IEA electronic annotation; ISS sequence or structural similarity

Genes annotated directly (5):
- HMGB1 (high mobility group box 1): enables, IDA PMID:16966386
- BMP4 (bone morphogenetic protein 4): enables, IEA; ISS
- FGF10 (fibroblast growth factor 10): enables, IBA; IEA
- CCL3 (chemokine (C-C motif) ligand 3): enables, ISS
- SCG2 (secretogranin II): enables, ISS; IBA; IEA

Genes annotated directly: enables, IBA (26):
A0A3Q1LIK8, A0A3Q1M0J5, A0A3Q1ME63, DEFB1, DEFB10, DEFB12, DEFB13, DEFB2, DEFB3, DEFB4A, DEFB5, DEFB6, DEFB7, EBD, G3MXI5, LAP, LOC100296670, LOC112444617, LOC112444619, LOC132344086, LOC789175, O18815, PGF, TAP, VEGFA,
VEGFB

Genes annotated directly: enables, IEA (9):
- HGF (hepatocyte growth factor)
- ALKBH1 (alkB homolog 1, histone H2A dioxygenase)
- CXCL10 (C-X-C motif chemokine ligand 10)
- CXCL17 (C-X-C motif chemokine ligand 17)
- FGF2 (fibroblast growth factor 2)
- CCL2 (chemokine (C-C motif) ligand 2)
- FGF7 (fibroblast growth factor 7)
- CCL5 (C-C motif chemokine ligand 5)
- HMGB2 (high mobility group box 2)

Further genes annotated to more specific terms (1):
WNT5A

GO term: chemoattractant activity
Providing the environmental signal that initiates the directed movement of a motile cell or organism towards a higher concentration of that signal.
Identifier: GO:0042056
Parent terms: is a receptor ligand activity
Child terms with annotated genes: chemoattractant activity involved in axon guidance (1)
